cystolithiasis
Mus musculus, Mouse Genome Informatics, Mammalian Phenotype annotations of single-gene genotypes

caliculi, or a solid concretion or crystal aggregation, found in the urinary bladder; often embedded in a glycoprotein matrix which may also contain some nonglycoproteins when associated with infection

Identifier: MP:0011625
Synonyms: urinary bladder stones; urinary calculi; vesical calculus
Parent terms: is a abnormal urinary bladder morphology; is a urolithiasis
Child terms with annotated genes: orotic acid urinary bladder stones (1)

Genes whose perturbation gives this phenotype (16):
- Afdn (afadin, adherens junction formation factor): Afdn<em1(IMPC)Mbp>/Afdn<+>
- Ahr (aryl-hydrocarbon receptor): Ahr<tm1Yfk>/Ahr<tm1Yfk> PMID:22232670
- Aprt (adenine phosphoribosyl transferase): Aprt<tm1Jat>/Aprt<tm1Jat> PMID:8643571; Aprt<tm1Jat>/Aprt<tm1Jat> PMID:11532086
- Arih2 (ariadne RBR E3 ubiquitin protein ligase 2): Arih2<tm1.1(KOMP)Vlcg>/Arih2<+>
- Atp6v0a4 (ATPase, H+ transporting, lysosomal V0 subunit A4): Atp6v0a4<tm1.1Fekf>/Atp6v0a4<tm1.1Fekf> PMID:22872862
- Caskin1 (CASK interacting protein 1): Caskin1<tm1b(KOMP)Wtsi>/Caskin1<+>
- Chrna3 (cholinergic receptor, nicotinic, alpha polypeptide 3): Chrna3<tm1Bay>/Chrna3<tm1Bay> PMID:10318955
- Cwc22 (CWC22 spliceosome-associated protein): Cwc22<em1(IMPC)Mbp>/Cwc22<+>
- Dennd2c (DENN domain containing 2C): Dennd2c<tm1b(KOMP)Wtsi>/Dennd2c<tm1b(KOMP)Wtsi>
- H2-Q10 (histocompatibility 2, Q region locus 10): H2-Q10<tm1.1(KOMP)Mbp>/H2-Q10<tm1.1(KOMP)Mbp>
- Meis3 (Meis homeobox 3): Meis3<tm1b(EUCOMM)Hmgu>/Meis3<tm1b(EUCOMM)Hmgu>
- Mocs2 (molybdenum cofactor synthesis 2): Mocs2<tm1(KOMP)Vlcg>/Mocs2<tm1(KOMP)Vlcg> PMID:27138983
- Plppr5 (phospholipid phosphatase related 5): Plppr5<em1(IMPC)Ccpcz>/Plppr5<em1(IMPC)Ccpcz>
- Proser2 (proline and serine rich 2): Proser2<em1(IMPC)Ccpcz>/Proser2<em1(IMPC)Ccpcz>
- Slc3a1 (solute carrier family 3, member 1): Slc3a1<m1Crl>/Slc3a1<m1Crl> PMID:25048459; Slc3a1<tm1Jat>/Slc3a1<tm1Jat> PMID:19484501; Slc3a1<tm1.1(KOMP)Vlcg>/Slc3a1<tm1.1(KOMP)Vlcg>
- Uox (urate oxidase): Uox<tm1Bay>/Uox<tm1Bay> PMID:11316859

Further genes annotated to more specific terms (1):
Otc
